Organism: Homo sapiens
Source: ChEA3 tissue library, ovary
Content: genes co-expressed with the factor in samples of this tissue

Co-expressed genes (300):
PUM2, CTNND1, EFCAB14, NFE2L2, AFF4, GOLGA5, AFTPH, ZC3H11A, KIAA0232, UBXN4, SH3GLB1, NCOA1, ASXL2, IREB2, FBXL4, PJA2, TMED10, KIDINS220, MKLN1, CREB1, RPS6KA3, UBXN2B, SP3, ZKSCAN8, PRKAR1A,
SOCS5, POLR2M, SLC30A9, GAREM1, ADNP, FEM1B, PDS5A, ZNF680, ATP2B1, EDEM3, ZMYM4, MBNL2, SECISBP2L, EPC2, SCARB2, ZBTB1, LIFR, CCNI, SF3B1, SLC25A36, MOB1B, TTC3, GPBP1, TAB2, KLF5,
CGGBP1, IQGAP1, RAB11FIP2, SERINC1, PAK2, SEL1L, CTSO, HIPK3, FAM110C, CANX, ADD3, ASB7, PARP4, DDX17, ZNF641, SETX, TMEM87B, SHOC2, UBE3A, ZBTB21, TAPT1, GOLM2, WASL, ZNF518A, ATOSA,
GFPT1, GNAQ, CNST, GLCE, ZNF770, STAM2, GABPA, LATS1, LYSMD3, DDX6, PDIK1L, ADAM10, NUDT4, PCGF5, SOS1, ZFR, CREG1, FAM20B, KDM3B, SGMS2, PNRC1, TRAK2, ZNF664, FBXL3, UBE2H,
LMAN1, POLR2B, RNF103, GNA13, ZNF33A, PANK3, BICRAL, ANKIB1, PKP2, CCNG2, BMPR2, CSNK2A1, POT1, MOB1A, ZFP62, RAB14, FRMD4B, TSPAN3, PIK3CA, PDIA3, PKN2, ARL5B, SLAIN2, CLOCK, SNX1,
ZNF197, RBMXL1, RBM27, TCF12, EIF2AK2, NFIL3, PLXDC2, B3GNT2, SPTY2D1, HSD17B12, USP6NL, SLC38A2, GTF2A1, CERS6, CASD1, MBNL3, PPM1A, ZMYND11, TRIP12, IPMK, ZZZ3, MTX3, KRIT1, ELF1, PPP4R3A,
KMT5B, KDM6A, ATRN, SUCO, SOS2, ZNF644, TMEM87A, IFNAR1, CFAP97, LCA5, TM9SF2, OR2C3, ZNF322, ATP11B, FAM8A1, SPRED1, ZNF800, KLHDC10, RAB22A, ZBTB41, DPP8, EPB41, PTBP3, SNRK, ZBTB44,
ZNF146, IFNGR2, MYO9A, TM9SF3, TNKS2, CNOT1, UBXN7, CDC42SE2, GPBP1L1, RP11-301M17.2, TRAPPC11, CCDC6, NR1D2, PPP1R9A, PRKCI, ZBTB33, RYBP, EXOC1, SEC31A, LGALS8, ITM2B, TNKS, ZMYM2, ZNF24, HAPSTR1,
ZBTB38, ANO6, TP53INP1, PLEKHG1, RHOT1, COG3, RBAK, PWWP2A, RIMOC1, CLDN12, PREPL, MINDY2, SERINC3, FHIP2A, HSPE1P11, SH3BGRL2, SMARCAD1, SEL1L3, MTND4P9, EIF4EBP2, PURB, IL1R1, RBPJ, MAP3K1, STT3B,
THUMPD1, STRN, FBXO38, HS2ST1, KCTD12, MCFD2, MTUS1, IL13RA1, AQR, FAM199X, FBXW11, SCP2, ADAM17, CMTM6, PDCD4, ZNF292, GTF2I, XRN2, PPP1R15B, CD46, CD2AP, NCKAP1, ATF7IP, ATF6, NCOA2,
NHLRC2, UBTD2, SEC63, TMOD3, HNRNPLL, ERLEC1, SPG11, ELMOD2, SLC35A5, RP11-777F6.3, MEX3C, TMEM248, ATP2C1, AP5M1, BTAF1, WDR48, ZBED6, ARHGAP18, SPIN1, PIK3C2A, AGFG1, RBM12B, MSL2, TENT2, MAN1A1,
TES, SEPTIN2, ZKSCAN1, ADAR, REST, ZFYVE9, ZNF189, CCNT2, CAB39, DENND11, LGALSL, PPP4R3B, SSR1, ZFYVE16, NAMPT, ARHGAP5, ZHX1, VPS13C, PDCD6IP, AL590762.10, PPP4R2, MORC3, BIRC6, SARAF, NSD1

Transcription factor: KLF3 (KLF transcription factor 3)
